# FOXO1

Organism: Homo sapiens
Source: miEAA, miRTarBase mature

microRNAs (68):
- hsa-miR-8087
- hsa-miR-132-3p
- hsa-miR-526a-5p
- hsa-miR-135a-5p
- hsa-miR-370-3p
- hsa-miR-135b-5p
- hsa-miR-935
- hsa-miR-34c-3p
- hsa-miR-518d-5p
- hsa-miR-1251-5p
- hsa-miR-324-5p
- hsa-miR-562
- hsa-miR-519b-5p
- hsa-miR-9-3p
- hsa-miR-186-5p
- hsa-miR-222-3p
- hsa-let-7c-3p
- hsa-miR-518f-5p
- hsa-miR-21-5p
- hsa-miR-183-5p
- hsa-miR-499a-3p
- hsa-miR-4753-3p
- hsa-miR-517-5p
- hsa-miR-6809-3p
- hsa-miR-518e-5p
- hsa-miR-486-5p
- hsa-miR-1253
- hsa-miR-106b-3p
- hsa-miR-339-3p
- hsa-miR-96-5p
- hsa-miR-98-5p
- hsa-miR-3177-5p
- hsa-miR-9-5p
- hsa-miR-6715a-3p
- hsa-miR-223-3p
- hsa-miR-520h
- hsa-miR-523-5p
- hsa-miR-3123
- hsa-miR-593-5p
- hsa-miR-130b-5p
- hsa-miR-5000-5p
- hsa-miR-4282
- hsa-miR-27b-3p
- hsa-miR-153-3p
- hsa-miR-335-5p
- hsa-miR-941
- hsa-miR-196a-5p
- hsa-miR-519a-5p
- hsa-miR-522-5p
- hsa-miR-3925-5p
- hsa-miR-376a-3p
- hsa-miR-215-3p
- hsa-miR-519c-5p
- hsa-miR-1271-5p
- hsa-miR-520g-5p
- hsa-miR-15a-5p
- hsa-miR-107
- hsa-miR-27a-3p
- hsa-miR-4733-5p
- hsa-miR-182-5p
- hsa-miR-200c-3p
- hsa-miR-186-3p
- hsa-miR-15b-5p
- hsa-miR-499b-3p
- hsa-miR-942-5p
- hsa-miR-132-5p
- hsa-miR-520c-5p
- hsa-miR-520g-3p
